GO term: interleukin-12 receptor binding
Species: Bos taurus
Database: Gene Ontology annotations
Description: Binding to an interleukin-12 receptor.
Identifier: GO:0005143
Parent terms: is a cytokine receptor binding; is a growth factor receptor binding
Aspect: molecular function
Evidence codes: IBA biological aspect of ancestor; IDA direct assay; IEA electronic annotation

Genes annotated directly (5):
- IL12A (interleukin 12A): enables, IDA PMID:7727547; IEA; IBA
- IL12RB1 (interleukin 12 receptor subunit beta 1): contributes to, IEA
- IL23R (interleukin 23 receptor): contributes to, IBA; IEA
- JAK2 (Janus kinase 2): enables, IEA
- IL12B (interleukin 12B): enables, IDA PMID:7727547; IBA
